GO term: brain-derived neurotrophic factor binding
Species: Mus musculus
Database: Gene Ontology annotations
Description: Binding to brain-derived neurotrophic factor.
Identifier: GO:0048403
Synonyms: BDNF binding
Parent terms: is a neurotrophin binding
Aspect: molecular function
Evidence codes: IBA biological aspect of ancestor; IDA direct assay; IEA electronic annotation; ISO sequence orthology; ISS sequence or structural similarity

Genes annotated directly (5):
- A2m (alpha-2-macroglobulin): enables, ISO
- Fstl4 (follistatin-like 4): enables, IDA PMID:24573299
- Hap1 (huntingtin-associated protein 1): enables, ISS; ISO
- Ntrk2 (neurotrophic tyrosine kinase, receptor, type 2): enables, IDA PMID:1645620; IBA; ISO; IEA
- Pzp2 (PZP alpha-2-macroglobulin like 2): enables, ISO
